lysosomal membrane
Gallus gallus, Gene Ontology annotations

The lipid bilayer surrounding the lysosome and separating its contents from the cell cytoplasm.

Identifier: GO:0005765
Synonyms: lysosome membrane
Parent terms: is a lytic vacuole membrane; part of lysosome
Child terms with annotated genes: endolysosome membrane (5); lysosomal proton-transporting V-type ATPase complex (4); phagolysosome membrane (2); cytoplasmic side of lysosomal membrane (5); cytolytic granule membrane (1); autolysosome membrane (4); lysosomal HOPS complex (1)
Aspect: cellular component
Evidence codes: IBA biological aspect of ancestor; IDA direct assay; IEA electronic annotation; ISS sequence or structural similarity; TAS traceable author statement

Genes annotated directly (14):
- ATP6V0D1 (ATPase H+ transporting V0 subunit d1): is active in, IBA; IEA
- ATP6V1A (ATPase H+ transporting V1 subunit A): is active in, IBA; IEA
- ATXN3 (ataxin 3): is active in, ISS | located in, ISS; IEA
- DEPDC5 (DEP domain containing 5): is active in, IBA; IEA | located in, IEA
- HSPA8 (heat shock protein family A (Hsp70) member 8): is active in, IEA; ISS | located in, ISS; IEA
- LAMP1 (lysosomal associated membrane protein 1): is active in, IBA; IEA | located in, IDA PMID:2871029; IDA PMID:3107839; IEA
- LAMTOR1 (late endosomal/lysosomal adaptor, MAPK and MTOR activator 1): is active in, IBA; IEA | located in, IEA
- LAMTOR3 (late endosomal/lysosomal adaptor, MAPK and MTOR activator 3): is active in, IEA; ISS
- LITAF (lipopolysaccharide induced TNF factor): located in, TAS PMID:18539728; ISS; IEA
- MCOLN1 (mucolipin 1): is active in, IBA; IEA
- MFSD1 (major facilitator superfamily domain containing 1): is active in, IEA; ISS | located in, IEA; ISS
- SLC46A3 (solute carrier family 46 member 3): is active in, IBA; IEA | located in, IEA; ISS
- VAMP7 (vesicle associated membrane protein 7): located in, IEA; ISS; ISS PMID:10459012 | is active in, IBA
- VPS16 (VPS16 core subunit of CORVET and HOPS complexes): is active in, IBA; IEA | located in, IEA

Genes annotated directly: is active in, IBA | located in, IEA (28):
ARL8B ARL8BL CATSPER4 CLCN4 CLCN7 CLN5 CTNS CYB561A3 GPR137B GPR137C HGSNAT HPS6 LAMP2 LAMP3 LAPTM4A LAPTM5 MFSD8 PIP4P1 SCARB2 SLC11A2 SPPL2A SZT2 TM6SF1 TMEM106B TMEM192
TMEM79 TPCN2 TRIM23

Genes annotated directly: located in, IEA (111):
- CHMP2B (charged multivesicular body protein 2B)
- ATP1B1 (ATPase Na+/K+ transporting subunit beta 1)
- SEH1L (SEH1 like nucleoporin)
- SLC26A11 (solute carrier family 26 member 11)
- CD63 (CD63 molecule)
- TMEM165 (transmembrane protein 165)
- TMEM55A (transmembrane protein 55A)
- CCZ1 (CCZ1 vacuolar protein trafficking and biogenesis associated homolog (S. cerevisiae))
- RRAGD (Ras-related GTP binding D)
- CHMP2A (charged multivesicular body protein 2A)
- ANXA6 (annexin A6)
- SEC13 (SEC13 homolog, nuclear pore and COPII coat complex component)
- VPS41 (VPS41 subunit of HOPS complex)
- LAPTM4B (lysosomal protein transmembrane 4 beta)
- PQLC2L (PQ loop repeat containing 2 like)
- ATP13A2 (ATPase 13A2)
- ARF6 (ADP ribosylation factor 6)
- MIOS (meiosis regulator for oocyte development)
- CHMP5 (charged multivesicular body protein 5)
- GAA (alpha glucosidase)
- LAMTOR2 (late endosomal/lysosomal adaptor, MAPK and MTOR activator 2)
- WDR81 (WD repeat domain 81)
- SYT7 (synaptotagmin VII)
- ABCD4 (ATP binding cassette subfamily D member 4)
- OCA2 (OCA2 melanosomal transmembrane protein)
- CUBN (cubilin)
- TMBIM1 (transmembrane BAX inhibitor motif containing 1)
- TRPM2 (transient receptor potential cation channel subfamily M member 2)
- ATP6AP2 (ATPase H+ transporting accessory protein 2)
- VPS13A (vacuolar protein sorting 13 homolog A)
- SLC38A7 (solute carrier family 38 member 7)
- LRRC8A (leucine rich repeat containing 8 VRAC subunit A)
- NEU3 (neuraminidase 3)
- ABCB6 (ATP binding cassette subfamily B member 6)
- ARF1 (ADP ribosylation factor 1)
- PLEKHM1 (pleckstrin homology and RUN domain containing M1)
- ABHD6 (abhydrolase domain containing 6)
- SLC30A3 (solute carrier family 30 member 3)
- TMEM63A (transmembrane protein 63A)
- SLC38A9 (solute carrier family 38 member 9)
- ITFG2 (integrin alpha FG-GAP repeat containing 2)
- SAR1B (secretion associated Ras related GTPase 1B)
- SLC29A3 (solute carrier family 29 member 3)
- CHMP3 (charged multivesicular body protein 3)
- PLEKHM2 (pleckstrin homology and RUN domain containing M2)
- CHMP4C (charged multivesicular body protein 4C)
- SLC30A4 (solute carrier family 30 member 4)
- ITM2C (integral membrane protein 2C)
- ACP2 (acid phosphatase 2, lysosomal)
- NPC1 (NPC intracellular cholesterol transporter 1)
- CTSD (cathepsin D)
- MARCHF2 (membrane associated ring-CH-type finger 2)
- MLST8 (MTOR associated protein, LST8 homolog)
- ABCA5 (ATP binding cassette subfamily A member 5)
- MYO7A (myosin VIIA)
- CHMP7 (charged multivesicular body protein 7)
- ATP10B (ATPase phospholipid transporting 10B (putative))
- RAB39A (RAB39A, member RAS oncogene family)
- VOPP1 (vesicular, overexpressed in cancer, prosurvival protein 1)
- M6PR (mannose-6-phosphate receptor, cation dependent)
- BORCS8 (BLOC-1 related complex subunit 8)
- ABCA2 (ATP binding cassette subfamily A member 2)
- MARCHF8 (membrane associated ring-CH-type finger 8)
- MARCHF1 (membrane associated ring-CH-type finger 1)
- FLCN (folliculin)
- P2RX4 (purinergic receptor P2X 4)
- OSBPL10 (oxysterol binding protein like 10)
- BORCS7 (BLOC-1 related complex subunit 7)
- CDIP1 (cell death-inducing p53 target 1)
- TFEB (transcription factor EB)
- CLCN3 (chloride voltage-gated channel 3)
- SLC30A2 (solute carrier family 30 member 2)
- SLC39A8 (solute carrier family 39 member 8)
- OSBPL9 (oxysterol binding protein like 9)
- LOC107050229 (glucosylceramidase-like)
- TMEM45B (transmembrane protein 45B)
- RAB12 (RAB12, member RAS oncogene family)
- TMEM59 (transmembrane protein 59)
- GPR143 (G protein-coupled receptor 143)
- TMEM63C (transmembrane protein 63C)
- SAR1A (secretion associated Ras related GTPase 1A)
- VPS11 (VPS11 core subunit of CORVET and HOPS complexes)
- TASL (TLR adaptor interacting with endolysosomal SLC15A4)
- SIDT2 (SID1 transmembrane family member 2)
- SPAG9 (sperm associated antigen 9)
- MTOR (mechanistic target of rapamycin)
- TSPAN1 (tetraspanin 1)
- A0A8V0ZT76
- SLC30A10 (solute carrier family 30 member 10)
- VTI1B (vesicle transport through interaction with t-SNAREs 1B)
- SLC35F6 (solute carrier family 35 member F6)
- ABCB9 (ATP binding cassette subfamily B member 9)
- SLC15A4 (solute carrier family 15 member 4)
- AP5M1 (adaptor related protein complex 5 mu 1 subunit)
- LOC107054634 (lipopolysaccharide-induced tumor necrosis factor-alpha factor homolog)
- BRI3 (brain protein I3)
- A0A8V0ZVA9
- TMEM9 (transmembrane protein 9)
- SORT1 (sortilin 1)
- SLC2A6 (solute carrier family 2 member 6)
- GLMP (glycosylated lysosomal membrane protein)
- OSBPL11 (oxysterol binding protein like 11)
- UBXN6 (UBX domain protein 6)
- VPS33B (VPS33B late endosome and lysosome associated)
- MITF (melanocyte inducing transcription factor)
- ATP6V1G1 (ATPase H+ transporting V1 subunit G1)
- ATP1A1 (ATPase Na+/K+ transporting subunit alpha 1)
- LOC107049673 (glucosylceramidase-like)
- KICS2 (KICSTOR subunit 2)
- CHMP1B (charged multivesicular body protein 1B)
- FNIP2 (folliculin interacting protein 2)

Genes annotated directly: located in, ISS; IEA (6):
- BORCS5 (BLOC-1 related complex subunit 5)
- FNIP1 (folliculin interacting protein 1)
- KPTN (kaptin, actin binding protein)
- MAPKAP1 (mitogen-activated protein kinase associated protein 1)
- TMEM175 (transmembrane protein 175)
- TMEM63B (transmembrane protein 63B)

Genes annotated directly: is active in, IEA (10):
- RPTOR (regulatory associated protein of MTOR complex 1)
- NPRL3 (NPR3 like, GATOR1 complex subunit)
- SLC45A1 (solute carrier family 45, member 1)
- A0A8V1AFM6
- PPT1 (palmitoyl-protein thioesterase 1)
- ATP6V0C (ATPase H+ transporting V0 subunit c)
- SESN2 (sestrin 2)
- GPR155 (G protein-coupled receptor 155)
- DEPTOR (DEP domain containing MTOR-interacting protein)
- ATP6V1D (ATPase H+ transporting V1 subunit D)

Genes annotated directly: is active in, IBA (16):
- BLB2 (Major histocompatibility complex class II beta chain BLB2, (similar to HLA class II, D beta chain))
- MHCY2B2 (major histocompatibility complex Y, class II beta 2)
- MHCY2B7 (major histocompatibility complex Y, class II beta 7)
- BLB1 (major histocompatibility complex Y, class II beta BLB1)
- MHCY2B1 (major histocompatibility complex Y, class II beta 1)
- DMB2 (major histocompatibility complex B, class II beta chain DMB2)
- DMA (major histocompatibility complex B, class II alpha chain DMA)
- HPS4 (HPS4, biogenesis of lysosomal organelles complex 3 subunit 2)
- LOC776719 (V-type proton ATPase catalytic subunit A-like)
- A0A8V0X9R3
- P23068
- ATP6V0D2 (ATPase H+ transporting V0 subunit d2)
- B2M (beta-2-microglobulin)
- LAMP5 (lysosomal associated membrane protein family member 5)
- DMB1 (major histocompatibility complex B, class II beta chain DMB1)
- A0A8V0YM68

Genes annotated directly: is active in, IEA | located in, IEA (8):
RAB7A, SLC17A5, SLC17A9, SLC7A11, TBC1D7, TSC2, VPS18, VPS33A

Genes annotated directly: located in, IEA; ISS (4):
- TLDC1 (TBC/LysM-associated domain containing 1)
- WDR24 (WD repeat domain 24)
- WDR59 (WD repeat domain 59)
- SLC37A3 (solute carrier family 37 member 3)

Genes annotated directly: is active in, IBA | located in, IEA; ISS (5):
- LMBRD1 (LMBR1 domain containing 1)
- PQLC2 (PQ loop repeat containing 2)
- SLC48A1 (solute carrier family 48 member 1)
- SPPL2C (signal peptide peptidase like 2C)
- TECPR1 (tectonin beta-propeller repeat containing 1)

Genes annotated directly: is active in, IBA | located in, ISS; IEA (4):
- SLC11A1 (solute carrier family 11 member 1)
- RNF152 (ring finger protein 152)
- RNF13 (ring finger protein 13)
- ARL8A (ADP ribosylation factor like GTPase 8A)

Shown not to apply (1):
- MCOLN2 (mucolipin 2): is active in, IBA

Further genes annotated to more specific terms (5):
MPEG1, RAB30, RAB39B, STX17, TMEM173
